Gene set: NFKBIA
Organism: Homo sapiens
Source: Harmonizome dataset Hub Proteins Protein-Protein Interactions
Set type: hub protein
Association: protein-hub protein associations from aggregated protein-protein interaction data
Measurement: association by data aggregation
nuclear factor of kappa light polypeptide gene enhancer in B-cells inhibitor, alpha. This gene encodes a member of the NF-kappa-B inhibitor family, which contain multiple ankrin repeat domains. The encoded protein interacts with REL dimers to inhibit NF-kappa-B/REL complexes which are involved in inflammatory responses. The encoded protein moves between the cytoplasm and the nucleus via a nuclear localization signal and CRM1-mediated nuclear export. Mutations in this gene have been found in ectodermal dysplasia anhidrotic with T-cell immunodeficiency autosomal dominant disease. [provided by RefSeq, Aug 2011] (NCBI Entrez Gene Database, 4792)
Link: http://www.ncbi.nlm.nih.gov/gene/4792

Genes (128):
NFKBIA IKBKG JAK2 HSPA5 HNRNPU SLC25A4 TNFSF11 PFAS ELP1 DYNLL1 CSNK2B UBE2E3 TP53 MEFV HDAC1 RELA TUBA1A VCP PSEN1 CSNK2A2 UBE2D1 CHUK RPS6KA3 HSPA9 MCM3
LCK EIF2AK2 YWHAH PSMA2 POM121 MAP3K14 HNRNPAB NCOR1 G3BP2 PTPN13 SUMO4 RPS6KA1 CISH MAP3K1 RPS3 ROCK2 ERC1 ARRB1 TUBA1B UBE2D2 CDC34 NFKBIB HDAC3 NKIRAS1 CSNK1D
RPL23 MAP3K2 CAPN2 SLC25A5 RPS27A CUL1 PTPN1 SUMO1 ACTG1 RELB HSPA4 ZNF212 HDAC2 CALM1 HOXB7 CAPN1 HOXA9 NFKB1 UBE2I RWDD3 MED19 FBXW11 SRC SGK1 HNRNPA1
INSR NEDD8 PIK3R1 AURKA TIMM50 ELP3 NFKB2 NKIRAS2 TUBB UBC IKBKB PRKCZ TUBB4A HSPA8 MCM5 CASP3 BARD1 ANXA1 HSPA1L RPS27L LYL1 HSPB1 NCOR2 CSNK2A1 TGM2
PRKCI SKP1 BTRC MAP3K3 COMMD1 STAT6 TBK1 MCM7 ABL1 SPRR3 UBE2D3 ATF4 ARRB2 COPS8 EGFR REL HDAC5 PIR PCBD1 POLRMT DNAJA3 CLTC IKZF4 PDE8A COPS2
HDAC4 IKBKE TUBA3C
